Relations of Homo sapiens NXF1 in curated interaction databases, through Pathway Commons (part 2 of 2)

NXF1 interacts with NFATC3 (BioGRID) [PMID 22658674]; NFIB (BioGRID) [PMID 29395067]; NFKB2 (BioGRID) [PMID 22658674]; NFX1 (BioGRID) [PMID 22658674]; NFYA (BioGRID) [PMID 22658674, 35271311]; NFYC-AS1 (BioGRID) [PMID 22658674]; NIPSNAP1 (BioGRID) [PMID 22658674]; NIPSNAP2 (BioGRID) [PMID 22658674]; NKAP (BioGRID) [PMID 29395067]; NKAPD1 (IntAct/BioGRID) [PMID 32296183]; NKRF (BioGRID) [PMID 22658674]; NKX2-1 (BioGRID) [PMID 28192407]; NME1 (BioGRID) [PMID 34133714]; NME4 (IntAct/BioGRID) [PMID 22658674, 32296183]; NMT1 (BioGRID) [PMID 22658674]; NOC2L (BioGRID) [PMID 22658674]; NOC4L (BioGRID) [PMID 29395067]; NOL6 (BioGRID) [PMID 22658674]; NOL8 (BioGRID) [PMID 22658674, 29395067]; NOLC1 (BioGRID) [PMID 22658674]; NOMO2 (BioGRID) [PMID 22658674]; NOP14 (BioGRID) [PMID 22658674, 29395067]; NOP56 (BioGRID) [PMID 22658674]; NORAD (BioGRID) [PMID 22658674]; NOTCH2NLA (BioGRID) [PMID 22658674].
NXF1 interacts with NPLOC4 (BioGRID) [PMID 22658674]; NPM1 (BioGRID) [PMID 22658674, 29395067]; NPRL2 (BioGRID) [PMID 22658674]; NQO1 (BioGRID) [PMID 22658674]; NQO2 (BioGRID) [PMID 22658674]; NR2C2 (BioGRID) [PMID 30463901]; NR2F1-AS1 (BioGRID) [PMID 22658674]; NRDC (BioGRID) [PMID 22658674]; NSDHL (BioGRID) [PMID 22658674]; NSUN2 (DIP) [PMID 21209336]; NT5C3B (BioGRID) [PMID 22658674]; NTHL1 (BioGRID) [PMID 22658674]; NTN4 (BioGRID) [PMID 22658674]; NUDC (BioGRID) [PMID 22658674]; NUDCD1 (IntAct) [PMID 25036637]; NUDT3 (BioGRID) [PMID 22658674]; NUMA1 (BioGRID) [PMID 22658674]; NUP107 (IntAct/BioGRID) [PMID 26496610, 29395067]; NUP133 (IntAct/BioGRID) [PMID 18596238, 29395067]; NUP153 (IntAct/BioGRID/HPRD) [PMID 10668806, 11073998, 18596238, 20123736, 26496610, 29395067 and 1 more]; NUP155 (BioGRID) [PMID 29395067, 34079125]; NUP160 (DIP) [PMID 21209336]; NUP188 (BioGRID) [PMID 10668806]; NUP205 (BioGRID) [PMID 10668806, 22658674]; NUP214 (IntAct/BioGRID/HPRD) [PMID 10228171, 10668806, 11073998, 11551912, 18596238, 20123736 and 3 more].
NXF1 interacts with NUP35 (BioGRID) [PMID 32344865]; NUP42 (BioGRID) [PMID 29395067]; NUP50 (BioGRID) [PMID 29395067]; NUP54 (BioGRID) [PMID 29395067]; NUP58 (BioGRID) [PMID 29395067]; NUP62 (IntAct/BioGRID/HPRD) [PMID 10668806, 11073998, 16314397, 18596238, 21516116, 23477864 and 4 more]; NUP88 (IntAct/BioGRID) [PMID 10668806, 18596238]; NUP93 (BioGRID) [PMID 10668806]; NUP98 (IntAct/DIP/BioGRID/HPRD) [PMID 10668806, 11073998, 11551912, 16314397, 17267598, 22334672 and 2 more]; NUTF2 (BioGRID) [PMID 10228171, 22658674]; NXF2 (BioGRID) [PMID 17978099]; NXF2B (BioGRID) [PMID 17978099]; NXF3 (BioGRID) [PMID 17978099]; NXF5 (BioGRID/HPRD) [PMID 11566096, 17978099]; NXT1 (BIND/IntAct/DIP/BioGRID/HPRD) [PMID 11073998, 11256625, 11583626, 16189514, 16314397, 17267598 and 8 more]; NXT2 (IntAct/BioGRID/HPRD) [PMID 11073998, 28514442, 33883167, 33961781, 35271311]; OAZ2 (BioGRID) [PMID 22658674]; OBSCN (BioGRID) [PMID 22658674]; OBSL1 (BioGRID) [PMID 24711643]; OCIAD1 (BioGRID) [PMID 22658674]; OCRL (BioGRID) [PMID 22658674]; ODF2L (BioGRID) [PMID 22658674]; OGDH (BioGRID) [PMID 22658674]; OGT (BioGRID) [PMID 22658674]; OPA3 (BioGRID) [PMID 22658674].
NXF1 interacts with OPHN1 (BioGRID) [PMID 22658674]; OSBP (BioGRID) [PMID 22658674]; OSBP2 (BioGRID) [PMID 22658674]; OSBPL3 (BioGRID) [PMID 22658674]; OXA1L (BioGRID) [PMID 22658674]; P4HA3 (BioGRID) [PMID 22658674]; PABPC1 (IntAct) [PMID 18596238]; PACSIN2 (BioGRID) [PMID 22658674]; PAIP2 (BioGRID) [PMID 22658674]; PALMD (BioGRID) [PMID 22658674]; PARK7 (BioGRID) [PMID 22658674]; PARN (BioGRID) [PMID 29395067]; PARP1 (BioGRID) [PMID 22658674]; PAXBP1 (BioGRID) [PMID 22658674]; PBK (BioGRID) [PMID 22658674]; PCCB (BioGRID) [PMID 22658674]; PCF11 (BioGRID) [PMID 22658674, 29395067]; PCID2 (BioGRID) [PMID 22658674]; PCNP (BioGRID) [PMID 22658674]; PCSK9 (BioGRID) [PMID 22658674]; PCYOX1L (BioGRID) [PMID 22658674]; PDCD6 (BioGRID) [PMID 22658674]; PDE2A (BioGRID) [PMID 22658674]; PDE4B (BioGRID) [PMID 22658674]; PDE4D (HPRD) [PMID 11134006].
NXF1 interacts with PDHX (BioGRID) [PMID 22658674]; PDIA5 (BioGRID) [PMID 22658674]; PDLIM1 (BioGRID) [PMID 22658674]; PDLIM7 (BioGRID) [PMID 22658674]; PDPR (BioGRID) [PMID 22658674]; PDXK (BioGRID) [PMID 22658674]; PDXP (BioGRID) [PMID 22658674]; PEBP1 (BioGRID) [PMID 22658674]; PEG10 (BioGRID) [PMID 34133714]; PEPD (BioGRID) [PMID 22658674]; PES1 (BioGRID) [PMID 22658674, 35271311]; PEX3 (BioGRID) [PMID 34079125]; PEX5 (BioGRID) [PMID 22658674]; PFAS (BioGRID) [PMID 22658674]; PFKFB4 (BioGRID) [PMID 22658674]; PFKM (BioGRID) [PMID 22658674]; PGD (BioGRID) [PMID 22658674]; PHB1 (BioGRID) [PMID 27025967]; PHF20 (BioGRID) [PMID 22658674]; PIAS1 (BioGRID) [PMID 29395067]; PIBF1 (BioGRID) [PMID 22658674]; PIGN (BioGRID) [PMID 22658674]; PIH1D1 (BioGRID) [PMID 22658674]; PIH1D2 (IntAct/BioGRID) [PMID 32296183]; PIK3R2 (BioGRID) [PMID 22658674].
NXF1 interacts with PIK3R4 (BioGRID) [PMID 22658674]; PIP5K1A (BioGRID) [PMID 22658674]; PIR (BioGRID) [PMID 22658674]; PITPNB (BioGRID) [PMID 22658674]; PKP4 (BioGRID) [PMID 22658674]; PLA2G4A (BioGRID) [PMID 22658674]; PLCB3 (BioGRID) [PMID 22658674]; PLCG1 (BioGRID) [PMID 22658674]; PLCL2 (BioGRID) [PMID 22658674]; PLEKHA4 (BioGRID) [PMID 31091453]; PMPCB (BioGRID) [PMID 22658674]; PNISR (BioGRID) [PMID 22658674]; PNP (BioGRID) [PMID 22658674]; PNPLA6 (BioGRID) [PMID 22658674]; PNPT1 (BioGRID) [PMID 22658674]; POC5 (IntAct) [PMID 30845169]; PODXL (BioGRID) [PMID 22658674]; POFUT1 (BioGRID) [PMID 22658674]; POGZ (BioGRID) [PMID 22658674]; POLA1 (BioGRID) [PMID 22658674]; POLDIP2 (BioGRID) [PMID 22658674]; POLDIP3 (BioGRID) [PMID 22658674, 29395067]; POLE2 (BioGRID) [PMID 22658674]; POLE3 (BioGRID) [PMID 22658674]; POLH (BioGRID) [PMID 22658674].
NXF1 interacts with POLR1A (BioGRID) [PMID 22658674]; POLR1E (BioGRID) [PMID 34079125]; POLR2A (BioGRID) [PMID 22658674]; POLR3B (BioGRID) [PMID 22658674]; POM121 (BioGRID) [PMID 29395067]; POM121C (BioGRID) [PMID 29395067]; PPFIBP1 (BioGRID) [PMID 22658674]; PPHLN1 (BioGRID) [PMID 22658674, 29395067]; PPIL4 (BioGRID) [PMID 29395067]; PPM1H (BioGRID) [PMID 22658674]; PPP1R12C (IntAct/BioGRID) [PMID 32296183]; PPP1R26 (BioGRID) [PMID 22658674]; PPP5C (BioGRID) [PMID 22658674]; PRC1 (BioGRID) [PMID 31586073]; PRDX4 (BioGRID) [PMID 22658674]; PRIM1 (BioGRID) [PMID 22658674]; PRKACA (BioGRID) [PMID 22658674]; PRKAR1A (IntAct/BioGRID) [PMID 31980649]; PRKAR1B (IntAct/BioGRID) [PMID 32296183]; PRKCA (BioGRID) [PMID 22658674]; PRKN (BioGRID) [PMID 35509820]; PRMT1 (BioGRID) [PMID 22658674, 29395067]; PRPF19 (BioGRID) [PMID 22658674]; PRPF38A (BioGRID) [PMID 29395067]; PRPF8 (BioGRID) [PMID 22658674].
NXF1 interacts with PRPH (IntAct/BioGRID) [PMID 32296183]; PRR3 (IntAct/BioGRID) [PMID 32296183]; PRRC2B (BioGRID) [PMID 34133714]; PRUNE1 (BioGRID) [PMID 22658674]; PSKH1 (BioGRID) [PMID 22658674]; PSMB5 (BioGRID) [PMID 22658674]; PSMC2 (BioGRID) [PMID 22658674]; PSMC3 (BioGRID) [PMID 22658674]; PSMC4 (BioGRID) [PMID 22658674]; PSMD1 (BioGRID) [PMID 22658674]; PSMD2 (BioGRID) [PMID 22658674]; PSMD3 (BioGRID) [PMID 22658674]; PSME3 (BioGRID) [PMID 22658674]; PSME3IP1 (BioGRID) [PMID 22658674]; PTBP1 (BioGRID) [PMID 22658674]; PTCD1 (BioGRID) [PMID 22658674]; PTCD2 (BioGRID) [PMID 22658674]; PTCD3 (BioGRID) [PMID 29395067]; PTPA (BioGRID) [PMID 22658674]; PTPN18 (BioGRID) [PMID 22658674]; PTPN9 (BioGRID) [PMID 22658674]; PUDP (BioGRID) [PMID 22658674]; PUM3 (BioGRID) [PMID 22658674, 29395067]; PURB (BioGRID) [PMID 34133714]; PXN (BioGRID) [PMID 22658674].
NXF1 interacts with PYGO2 (BioGRID) [PMID 22658674]; PYM1 (BioGRID) [PMID 22658674]; QARS1 (BioGRID) [PMID 22658674]; QKI (BioGRID) [PMID 34133714]; QRICH1 (BioGRID) [PMID 22658674]; R3HCC1 (BioGRID) [PMID 22658674]; RAB20 (BioGRID) [PMID 22658674]; RAB32 (BioGRID) [PMID 22658674]; RAB34 (BioGRID) [PMID 22658674]; RAB5B (BioGRID) [PMID 22658674]; RAB5C (BioGRID) [PMID 22658674]; RAB5IF (BioGRID) [PMID 22658674]; RABGAP1L (BioGRID) [PMID 22658674]; RABL6 (BioGRID) [PMID 22658674]; RAD51 (IntAct/BioGRID) [PMID 21988832]; RAD51D (BioGRID) [PMID 22658674]; RAE1 (IntAct/DIP/BioGRID/HPRD) [PMID 10668806, 17267598]; RAF1 (BioGRID) [PMID 22658674, 36244648]; RALY (BioGRID) [PMID 22658674]; RALYL (BioGRID) [PMID 34133714]; RAN (BioGRID/HPRD) [PMID 10228171, 12384575, 35271311, 35831314]; RANBP17 (BioGRID) [PMID 22658674]; RANBP2 (IntAct/BioGRID) [PMID 10668806, 16314397, 18596238, 20123736, 26344197, 31375530]; RANBP3 (BioGRID) [PMID 22658674]; RANGAP1 (IntAct/DIP/BioGRID) [PMID 10668806, 18596238, 20123736, 21209336].
NXF1 interacts with RAP2A (BioGRID) [PMID 22658674]; RAPGEF1 (BioGRID) [PMID 22658674]; RAPGEF6 (BioGRID) [PMID 22658674]; RARA (BioGRID) [PMID 22658674, 29395067]; RASSF9 (BioGRID) [PMID 22658674]; RAVER1 (BioGRID) [PMID 29395067]; RBFOX2 (BioGRID) [PMID 34133714]; RBM10 (BioGRID) [PMID 22658674]; RBM12 (BioGRID) [PMID 22658674, 29395067]; RBM15 (BioGRID) [PMID 17001072, 19586903, 22658674]; RBM15B (BioGRID) [PMID 19586903]; RBM19 (BioGRID) [PMID 22658674]; RBM20 (BioGRID) [PMID 29395067]; RBM22 (BioGRID) [PMID 34133714]; RBM25 (BioGRID) [PMID 22658674]; RBM26 (BioGRID) [PMID 29395067]; RBM27 (BioGRID) [PMID 29395067]; RBM33 (BioGRID) [PMID 29395067]; RBM39 (BioGRID) [PMID 22658674]; RBM5 (BioGRID) [PMID 22658674, 29395067]; RBM6 (BioGRID) [PMID 22658674, 29395067]; RBM8A (IntAct/BioGRID/HPRD) [PMID 11546874, 11707413, 12093754, 35831314]; RBMS2 (BioGRID) [PMID 22658674]; RBMX (BioGRID) [PMID 22939629, 34133714]; RBPMS (BioGRID) [PMID 34133714].
NXF1 interacts with RCC1 (BioGRID) [PMID 22658674]; RCL1 (BioGRID) [PMID 22658674]; RCN1 (BioGRID) [PMID 22658674]; RCOR1 (BioGRID) [PMID 34709266]; RECQL4 (BioGRID) [PMID 29229926]; REDIC1 (IntAct/BioGRID) [PMID 32296183]; RELT (BioGRID) [PMID 22658674]; RETREG3 (BioGRID) [PMID 22658674]; REXO4 (BioGRID) [PMID 22658674]; RFWD3 (BioGRID) [PMID 22658674]; RFX5 (BioGRID) [PMID 22658674]; RFXANK (BioGRID) [PMID 22658674]; RGPD1 (BioGRID) [PMID 29395067]; RGPD2 (BioGRID) [PMID 29395067]; RGPD5 (IntAct/BioGRID) [PMID 28514442, 29395067, 33961781]; RGPD6 (IntAct/BioGRID) [PMID 28514442, 29395067, 33961781]; RHOF (BioGRID) [PMID 22658674]; RHOT1 (BioGRID) [PMID 22658674]; RIOX2 (BioGRID) [PMID 22658674]; RIPK2 (BioGRID) [PMID 22658674]; RNF10 (BioGRID) [PMID 22658674]; RNF123 (BioGRID) [PMID 22658674, 29676528]; RNF13 (BioGRID) [PMID 22658674]; RNF144B (BioGRID) [PMID 22658674]; RNF187 (BioGRID) [PMID 22658674].
NXF1 interacts with RNF20 (DIP) [PMID 21209336]; RNF216 (BioGRID) [PMID 22658674]; RNF216P1 (BioGRID) [PMID 22658674]; RNF40 (BioGRID) [PMID 22658674]; RNFT1 (BioGRID) [PMID 22658674]; RNPS1 (IntAct/BioGRID/HPRD) [PMID 11546874, 12093754]; ROCK1 (BioGRID) [PMID 22658674]; ROR2 (BioGRID) [PMID 22658674]; RP9 (BioGRID) [PMID 29395067]; RPF2 (BioGRID) [PMID 22658674]; RPGRIP1L (IntAct/BioGRID) [PMID 22658674, 26638075]; RPIA (BioGRID) [PMID 22658674]; RPL10 (IntAct/BioGRID) [PMID 26496610]; RPL13 (BioGRID) [PMID 22658674]; RPL23 (BioGRID) [PMID 29395067]; RPL3 (IntAct) [PMID 18596238]; RPL34 (BioGRID) [PMID 22658674]; RPL4 (IntAct) [PMID 18596238]; RPL6 (IntAct) [PMID 18596238]; RPL7A (IntAct) [PMID 18596238]; RPL8 (IntAct) [PMID 18596238]; RPRD1A (IntAct/BioGRID) [PMID 22658674, 32296183]; RPS15A (BioGRID) [PMID 29395067]; RPS27A (BioGRID) [PMID 22658674]; RPS3 (IntAct/BioGRID) [PMID 18596238, 22658674].
NXF1 interacts with RPS5 (BioGRID) [PMID 22658674]; RPS6 (IntAct) [PMID 18596238]; RPS6KB2 (BioGRID) [PMID 22658674]; RPTOR (BioGRID) [PMID 22658674]; RPUSD4 (BioGRID) [PMID 22658674]; RRP12 (BioGRID) [PMID 29395067]; RSL1D1 (IntAct/BioGRID) [PMID 30021884]; RTL6 (BioGRID) [PMID 22658674]; RUVBL1 (BioGRID) [PMID 22658674]; RUVBL2 (BioGRID) [PMID 22658674]; RWDD3 (BioGRID) [PMID 22658674]; RYK (BioGRID) [PMID 22658674]; S100A11 (BioGRID) [PMID 22658674]; S100A16 (BioGRID) [PMID 22658674]; S100A4 (BioGRID) [PMID 22658674]; SAP30BP (BioGRID) [PMID 22658674]; SAR1A (BioGRID) [PMID 22658674]; SARAF (BioGRID) [PMID 22658674]; SARNP (BioGRID) [PMID 35831314]; SCAF8 (BioGRID) [PMID 22658674]; SCAMP1 (BioGRID) [PMID 22658674]; SCAP (BioGRID) [PMID 22658674]; SCARA3 (BioGRID) [PMID 22658674]; SCFD1 (BioGRID) [PMID 22658674]; SCRIB (BioGRID) [PMID 22658674].
NXF1 interacts with SCYL1 (IntAct/BioGRID) [PMID 32707033]; SDAD1 (BioGRID) [PMID 29395067]; SDHA (BioGRID) [PMID 22658674]; SEC24C (BioGRID) [PMID 22658674]; SEC31A (BioGRID) [PMID 22658674]; SEC61A1 (BioGRID) [PMID 22658674]; SEH1L (IntAct/BioGRID) [PMID 26496610]; SEMA3F (BioGRID) [PMID 22658674]; SENP3 (BioGRID) [PMID 22658674]; SEPHS2 (BioGRID) [PMID 22658674]; SERBP1 (DIP) [PMID 21209336]; SESN1 (BioGRID) [PMID 22658674]; SET (BioGRID) [PMID 29395067]; SETD4 (BioGRID) [PMID 22658674]; SETD5 (BioGRID) [PMID 22658674]; SETDB1 (BioGRID) [PMID 22658674]; SF1 (BioGRID) [PMID 29395067]; SF3A1 (BioGRID) [PMID 22658674]; SFMBT2 (BioGRID) [PMID 22658674]; SFPQ (BioGRID) [PMID 22658674]; SFXN3 (BioGRID) [PMID 22658674]; SFXN4 (BioGRID) [PMID 22658674]; SGSM3 (BioGRID) [PMID 22658674]; SGTA (BioGRID) [PMID 21988832]; SH2D3A (BioGRID) [PMID 11875519].
NXF1 interacts with SH2D4A (BioGRID) [PMID 22658674]; SH3BP5 (BioGRID) [PMID 22658674]; SH3GLB2 (IntAct/BioGRID) [PMID 32296183]; SH3KBP1 (BioGRID) [PMID 22658674]; SHC1 (BioGRID) [PMID 22658674]; SHCBP1 (BioGRID) [PMID 22658674]; SIGMAR1 (BioGRID) [PMID 22658674]; SIN3A (BioGRID) [PMID 22658674]; SIRT6 (BioGRID) [PMID 34244565]; SIRT7 (BioGRID) [PMID 22586326]; SKP2 (BioGRID) [PMID 22658674]; SLAIN1 (IntAct/BioGRID) [PMID 32296183]; SLC16A9 (BioGRID) [PMID 22658674]; SLC20A1 (BioGRID) [PMID 22658674]; SLC20A2 (BioGRID) [PMID 22658674]; SLC25A10 (BioGRID) [PMID 22658674]; SLC25A17 (BioGRID) [PMID 22658674]; SLC25A19 (BioGRID) [PMID 22658674]; SLC25A25 (BioGRID) [PMID 22658674]; SLC25A3 (BioGRID) [PMID 22658674]; SLC25A39 (BioGRID) [PMID 22658674]; SLC25A4 (BioGRID) [PMID 22658674]; SLC26A8 (BioGRID) [PMID 7707528]; SLC27A4 (BioGRID) [PMID 22658674]; SLC31A1 (BioGRID) [PMID 22658674].
NXF1 interacts with SLC35B4 (BioGRID) [PMID 22658674]; SLC39A1 (BioGRID) [PMID 22658674]; SLC39A9 (BioGRID) [PMID 22658674]; SLC4A2 (BioGRID) [PMID 22658674]; SLC66A1 (BioGRID) [PMID 22658674]; SLFN11 (BioGRID) [PMID 33536335]; SLU7 (BioGRID) [PMID 22658674]; SMARCC1 (BioGRID) [PMID 22658674]; SMARCC2 (BioGRID) [PMID 22658674]; SMARCE1 (BioGRID) [PMID 22658674]; SMG5 (BioGRID) [PMID 22658674]; SMYD2 (BioGRID) [PMID 22658674]; SMYD5 (BioGRID) [PMID 22658674]; SNAI2 (BioGRID) [PMID 22658674]; SNCA (BioGRID) [PMID 36634849]; SNHG1 (BioGRID) [PMID 22658674]; SNORA13 (BioGRID) [PMID 22658674]; SNORA5A (BioGRID) [PMID 22658674]; SNORA6 (BioGRID) [PMID 22658674]; SNORD22 (BioGRID) [PMID 22658674]; SNRNP25 (BioGRID) [PMID 22658674]; SNRNP40 (BioGRID) [PMID 22658674]; SNRNP70 (BioGRID) [PMID 29802200]; SNRPA (BioGRID) [PMID 34133714]; SNRPC (BioGRID) [PMID 22658674].
NXF1 interacts with SNW1 (IntAct/BioGRID) [PMID 22658674, 29395067, 32296183]; SNX1 (BioGRID) [PMID 22658674]; SNX14 (BioGRID) [PMID 22658674]; SNX17 (BioGRID) [PMID 22658674]; SNX8 (BioGRID) [PMID 22658674]; SON (BioGRID) [PMID 22939629]; SP1 (BioGRID) [PMID 22658674]; SP100 (BioGRID) [PMID 22658674]; SPATC1L (IntAct/BioGRID) [PMID 32296183]; SPDYE4 (IntAct) [PMID 35016035]; SPECC1 (BioGRID) [PMID 22658674]; SPIN4 (BioGRID) [PMID 22658674]; SPTBN1 (BioGRID) [PMID 26344197]; SQSTM1 (BioGRID) [PMID 22658674]; SRBD1 (BioGRID) [PMID 22658674]; SRM (BioGRID) [PMID 22658674]; SRPK2 (BioGRID) [PMID 26167880]; SRRD (BioGRID) [PMID 22658674]; SRRM1 (IntAct/BioGRID/HPRD) [PMID 11546874, 12093754, 35831314]; SRSF1 (IntAct/BioGRID/HPRD) [PMID 15184380, 15210956, 18596238, 21988832, 22658674, 34133714]; SRSF2 (BioGRID) [PMID 15184380]; SRSF3 (IntAct/BioGRID/HPRD) [PMID 17036044, 34133714]; SRSF4 (BioGRID) [PMID 34133714]; SRSF7 (IntAct/BioGRID/HPRD) [PMID 15184380, 15210956, 17036044, 22658674]; SRSF8 (BioGRID) [PMID 34133714].
NXF1 interacts with SSR2 (BioGRID) [PMID 22658674]; ST6GALNAC4 (BioGRID) [PMID 22658674]; STAT3 (BioGRID) [PMID 22658674]; STAU1 (BioGRID) [PMID 36232890]; STAU2 (BioGRID) [PMID 22658674]; STK10 (BioGRID) [PMID 22658674]; STRAP (BioGRID/HPRD) [PMID 16014633, 22658674]; STRIP1 (BioGRID) [PMID 22658674]; STRN4 (BioGRID) [PMID 22658674]; STUB1 (BioGRID) [PMID 22658674]; STX2 (BioGRID) [PMID 22658674]; STX6 (BioGRID) [PMID 22658674]; SUGP1 (BioGRID) [PMID 29395067]; SUGT1 (IntAct) [PMID 25036637]; SUMO3 (BioGRID) [PMID 22658674]; SUPT16H (BioGRID) [PMID 22658674]; SUPT4H1 (BioGRID) [PMID 22658674]; SUPT5H (BioGRID) [PMID 22658674, 29395067]; SUPT6H (BioGRID) [PMID 29395067]; SURF1 (BioGRID) [PMID 22658674]; SURF4 (BioGRID) [PMID 22658674]; SURF6 (BioGRID) [PMID 22658674, 29395067]; SUZ12 (BioGRID) [PMID 24457600]; SYCP3 (IntAct/BioGRID) [PMID 32296183]; SYNPO (BioGRID) [PMID 22658674].
NXF1 interacts with SYT12 (BioGRID) [PMID 22658674]; SZRD1 (BioGRID) [PMID 22658674]; TAB1 (BioGRID) [PMID 22658674]; TAF1 (BioGRID) [PMID 22658674]; TAF1L (BioGRID) [PMID 22658674]; TAFAZZIN (BioGRID) [PMID 22658674]; TAGLN2 (BioGRID) [PMID 22658674]; TANC1 (BioGRID) [PMID 22658674]; TAPBP (BioGRID) [PMID 22658674]; TARBP2 (BioGRID) [PMID 22658674]; TARDBP (BioGRID) [PMID 20020773]; TATDN2 (BioGRID) [PMID 22658674]; TBC1D14 (IntAct/BioGRID) [PMID 32296183]; TBC1D16 (BioGRID) [PMID 22658674]; TBCCD1 (BioGRID) [PMID 22658674]; TCEAL8 (BioGRID) [PMID 22658674]; TCF12 (BioGRID) [PMID 22658674]; TCP10L (IntAct/BioGRID) [PMID 32296183]; TCTN3 (BioGRID) [PMID 22658674]; TDG (BioGRID) [PMID 22658674]; TEAD2 (BioGRID) [PMID 22658674]; TES (BioGRID) [PMID 22658674]; TEX9 (IntAct/BioGRID) [PMID 32296183]; TFIP11 (BioGRID) [PMID 22658674, 34133714]; TGIF2 (BioGRID) [PMID 22658674].
NXF1 interacts with TGIF2-RAB5IF (BioGRID) [PMID 22658674]; THOC1 (IntAct) [PMID 23299939]; THOC2 (IntAct/BioGRID) [PMID 23299939, 35831314]; THOC3 (BioGRID) [PMID 35831314]; THOC5 (IntAct/BioGRID) [PMID 19165146, 23299939, 35831314]; THOC7 (BioGRID) [PMID 22658674, 35831314]; THRA (BioGRID) [PMID 22658674]; THRAP3 (IntAct) [PMID 18596238, 20123736]; TIFA (IntAct/BioGRID) [PMID 25416956, 32296183]; TIPARP (BioGRID) [PMID 35439318]; TLN1 (BioGRID) [PMID 22658674]; TMBIM1 (BioGRID) [PMID 22658674]; TMED3 (BioGRID) [PMID 22658674]; TMED4 (BioGRID) [PMID 22658674]; TMED9 (BioGRID) [PMID 22658674]; TMEM141 (BioGRID) [PMID 22658674]; TMEM164 (BioGRID) [PMID 22658674]; TMEM222 (BioGRID) [PMID 22658674]; TMTC4 (BioGRID) [PMID 22658674]; TNFAIP1 (IntAct/BioGRID) [PMID 22658674, 32296183]; TNFAIP3 (BioGRID) [PMID 22658674]; TNFRSF11A (BioGRID) [PMID 22658674]; TNPO1 (IntAct/BioGRID/HPRD) [PMID 10668806, 21965294]; TNPO2 (BioGRID/HPRD) [PMID 12384575, 22658674, 29395067]; TNPO3 (BioGRID) [PMID 22658674].
NXF1 interacts with TNRC6B (BioGRID) [PMID 22658674]; TNS3 (BioGRID) [PMID 22658674]; TOB1 (BioGRID) [PMID 22658674]; TOMM20 (BioGRID) [PMID 22658674]; TOMM34 (BioGRID) [PMID 22658674]; TOMM40L (BioGRID) [PMID 22658674]; TP53 (BioGRID) [PMID 32807901]; TP53BP1 (BioGRID) [PMID 22658674]; TP53BP2 (IntAct/BioGRID) [PMID 22658674, 25416956]; TPD52 (BioGRID) [PMID 22658674]; TPD52L2 (BioGRID) [PMID 22658674]; TPGS2 (BioGRID) [PMID 22658674]; TPM3 (BioGRID) [PMID 22658674]; TPP2 (BioGRID) [PMID 22658674]; TPR (BioGRID) [PMID 22939629, 26344197]; TRA2A (BioGRID) [PMID 21988832]; TRA2B (BioGRID) [PMID 21988832, 34133714]; TRAP1 (BioGRID) [PMID 22658674]; TRAPPC9 (BioGRID) [PMID 22658674]; TRERF1 (BioGRID) [PMID 22658674]; TREX1 (BioGRID) [PMID 22658674]; TRIM16 (BioGRID) [PMID 22658674]; TRIM28 (BioGRID) [PMID 29955894]; TRIM29 (BioGRID) [PMID 22658674]; TRIM67 (BioGRID) [PMID 36215168].
NXF1 interacts with TSC1 (BioGRID) [PMID 22658674]; TSEN54 (BioGRID) [PMID 22658674]; TSG101 (BioGRID) [PMID 22658674]; TTC39C (BioGRID) [PMID 22658674]; TTK (BioGRID) [PMID 22658674]; TTL (BioGRID) [PMID 22658674]; TTLL4 (BioGRID) [PMID 22658674]; TUBA4A (BioGRID) [PMID 22658674]; TUBB6 (BioGRID) [PMID 22658674]; TUBGCP3 (BioGRID) [PMID 22658674]; TUBGCP6 (BioGRID) [PMID 22658674]; TXLNA (BioGRID) [PMID 22658674]; TXLNG (BioGRID) [PMID 22658674]; TXNDC11 (BioGRID) [PMID 22658674]; TYK2 (BioGRID) [PMID 22658674]; U2AF1 (BioGRID/HPRD) [PMID 11724776]; U2AF2 (BioGRID) [PMID 29395067]; UBA52 (BioGRID) [PMID 22658674]; UBAP1 (BioGRID) [PMID 22658674]; UBAP2L (BioGRID) [PMID 22658674]; UBB (BioGRID) [PMID 22658674]; UBC (BioGRID) [PMID 22658674]; UBE2I (IntAct/BioGRID) [PMID 26496610, 34133714]; UBE2K (BioGRID) [PMID 10668806]; UBE2O (BioGRID) [PMID 22658674].
NXF1 interacts with UBE2Z (BioGRID) [PMID 22658674]; UBL4A (BioGRID) [PMID 22658674]; UBQLN1 (IntAct/BioGRID) [PMID 32296183]; UBQLN4 (IntAct/BioGRID/HPRD) [PMID 16713569]; UBR1 (BioGRID) [PMID 22658674]; UBR4 (BioGRID) [PMID 22658674]; UBXN1 (BioGRID) [PMID 22658674]; UBXN6 (BioGRID) [PMID 22658674]; UBXN8 (BioGRID) [PMID 22658674]; UIMC1 (BioGRID) [PMID 22658674]; ULK3 (BioGRID) [PMID 22658674]; UMPS (BioGRID) [PMID 22658674]; UNC119B (BioGRID) [PMID 22658674]; UNC93B1 (BioGRID) [PMID 22658674]; UPF1 (IntAct/BioGRID) [PMID 11546874, 35831314]; UPF2 (BioGRID/HPRD) [PMID 12093754, 35831314]; UPF3A (IntAct/BioGRID/HPRD) [PMID 11546873, 11546874]; UPF3B (IntAct/BioGRID/HPRD) [PMID 11546873, 11546874, 12093754]; UQCRC1 (BioGRID) [PMID 22658674]; UQCRFS1 (BioGRID) [PMID 22658674]; URB1 (BioGRID) [PMID 22658674]; URM1 (IntAct/DIP/BioGRID) [PMID 21209336, 22658674]; UROD (BioGRID) [PMID 22658674]; USP11 (BioGRID) [PMID 22658674]; USP14 (BioGRID) [PMID 22658674].
NXF1 interacts with USP15 (DIP/BioGRID) [PMID 21209336, 22658674]; USP18 (BioGRID) [PMID 22658674]; USP2 (BioGRID) [PMID 22658674]; USP22 (BioGRID) [PMID 22658674]; USP47 (DIP) [PMID 21209336]; USP5 (BioGRID) [PMID 22658674]; USP6NL (BioGRID) [PMID 22658674]; USPL1 (BioGRID) [PMID 22658674]; UTP14A (BioGRID) [PMID 29395067]; VAPA (BioGRID) [PMID 34133714]; VASP (BioGRID) [PMID 22658674]; VCF1 (BioGRID) [PMID 22658674]; VCPIP1 (BioGRID) [PMID 22658674]; VDAC1 (BioGRID) [PMID 22658674]; VIM (BioGRID) [PMID 34133714]; VPS11 (BioGRID) [PMID 22658674]; VPS26B (BioGRID) [PMID 22658674]; VPS28 (IntAct/BioGRID) [PMID 32296183]; VPS35 (BioGRID) [PMID 22658674]; VPS36 (BioGRID) [PMID 22658674]; VPS4B (BioGRID) [PMID 22658674]; WBP11 (BioGRID) [PMID 22658674, 29395067]; WDFY3 (BioGRID) [PMID 22658674]; WDR1 (BioGRID) [PMID 22658674]; WDR33 (BioGRID) [PMID 29395067].
NXF1 interacts with WDR36 (BioGRID) [PMID 29395067]; WDR37 (BioGRID) [PMID 22658674]; WDR43 (BioGRID) [PMID 22658674, 29395067]; WDR5 (BioGRID) [PMID 33022573]; WDR55 (BioGRID) [PMID 22658674]; WDR81 (BioGRID) [PMID 22658674]; WEE2-AS1 (BioGRID) [PMID 36168628]; WFDC1 (BioGRID) [PMID 22658674]; WIZ (BioGRID) [PMID 29395067]; WLS (BioGRID) [PMID 22658674]; WRN (BioGRID) [PMID 29395067]; WWC1 (BioGRID) [PMID 22658674]; WWP2 (BioGRID) [PMID 22658674]; XIST (BioGRID) [PMID 17333237]; XPNPEP1 (BioGRID) [PMID 22658674]; XPO1 (BioGRID) [PMID 10668806, 35271311]; XPO4 (BioGRID) [PMID 22658674]; XPO5 (BioGRID) [PMID 22658674]; XPO7 (BioGRID) [PMID 22658674]; XRCC6 (BioGRID) [PMID 22658674]; XRN2 (BioGRID) [PMID 22658674, 29395067]; XRRA1 (BioGRID) [PMID 22658674]; XXYLT1 (BioGRID) [PMID 22658674]; YAP1 (BioGRID) [PMID 22658674]; YARS1 (BioGRID) [PMID 22658674].
NXF1 interacts with YARS2 (IntAct/BioGRID) [PMID 28514442, 33961781]; YEATS2 (BioGRID) [PMID 22658674]; YIPF1 (BioGRID) [PMID 22658674]; YLPM1 (BioGRID) [PMID 29395067]; YTHDF1 (BioGRID) [PMID 22658674]; YWHAZ (BioGRID) [PMID 22658674]; ZBED2 (BioGRID) [PMID 21988832]; ZBTB11 (BioGRID) [PMID 22658674]; ZBTB9 (BioGRID) [PMID 29395067]; ZC3H11A (BioGRID) [PMID 35831314]; ZC3H14 (BioGRID) [PMID 29395067]; ZC3H18 (BioGRID) [PMID 22658674, 29395067]; ZC3H3 (BioGRID) [PMID 22658674]; ZC3H7B (BioGRID) [PMID 22658674]; ZC3HAV1 (BioGRID) [PMID 34133714]; ZDHHC6 (BioGRID) [PMID 22658674]; ZDHHC7 (BioGRID) [PMID 22658674]; ZFR (BioGRID) [PMID 22658674]; ZMYM3 (BioGRID) [PMID 22658674]; ZMYM4 (BioGRID) [PMID 22658674]; ZNF106 (BioGRID) [PMID 22658674, 29395067]; ZNF142 (BioGRID) [PMID 22658674]; ZNF207 (BioGRID) [PMID 22658674]; ZNF23 (BioGRID) [PMID 22658674]; ZNF250 (IntAct/BioGRID) [PMID 32296183].
NXF1 interacts with ZNF281 (BioGRID) [PMID 22658674]; ZNF324 (BioGRID) [PMID 22658674]; ZNF343 (IntAct/BioGRID) [PMID 32296183]; ZNF383 (BioGRID) [PMID 22658674]; ZNF438 (IntAct/BioGRID) [PMID 32296183]; ZNF460 (BioGRID) [PMID 22658674]; ZNF544 (BioGRID) [PMID 22658674]; ZNF558 (BioGRID) [PMID 22658674]; ZNF618 (BioGRID) [PMID 22658674]; ZNF644 (BioGRID) [PMID 22658674]; ZNF740 (BioGRID) [PMID 22658674]; ZNF76 (BioGRID) [PMID 22658674]; ZNF761 (BioGRID) [PMID 22658674]; ZNF780A (BioGRID) [PMID 22658674]; ZNF8 (BioGRID) [PMID 22658674]; ZNF860 (BioGRID) [PMID 22658674]; ZNFX1 (BioGRID) [PMID 22658674]; ZRANB1 (BioGRID) [PMID 22658674, 35944360]; ZSCAN29 (BioGRID) [PMID 22658674]; ZSCAN32 (BioGRID) [PMID 22658674]; ZXDC (BioGRID) [PMID 22658674].
NXF1 is in a complex with ALYREF (CORUM) [PMID 12093754]; NXT1 (IntAct) [PMID 14681455, 25628361]; NXT2 (IntAct) [PMID 14681455]; RAN (CORUM) [PMID 12384575]; RBM8A (CORUM) [PMID 11546874, 12093754]; RNPS1 (CORUM) [PMID 11546874, 12093754]; SRRM1 (CORUM) [PMID 12093754]; TNPO2 (CORUM) [PMID 12384575]; UPF1 (CORUM) [PMID 11546874]; UPF2 (CORUM) [PMID 11546874, 12093754]; UPF3A (CORUM) [PMID 11546874]; UPF3B (CORUM) [PMID 11546874, 12093754].